Organism: Caenorhabditis elegans
Source: WormBase anatomy annotations

Genes expressed here (49):
- tyra-3 (G-protein coupled receptors family 1 profile domain-containing protein): WBPaper00038234 | enriched, WBPaper00061340
- ttll-11 (Tubulin polyglutamylase ttll-11): WBPaper00053343
- goa-1 (Guanine nucleotide-binding protein G(o) subunit alpha): WBPaper00002141
- daf-7 (Dauer larva development regulatory growth factor daf-7): WBPaper00045859 | enriched, WBPaper00065841
- trpa-1 (Ion transport domain-containing protein;Transient receptor potential cation channel subfamily A member 1 homolog): WBPaper00029313
- acc-2 (Acetylcholine-gated chloride channel subunit acc-2): WBPaper00060815 | enriched, WBPaper00065841
- sax-7 (Fibronectin type-III domain-containing protein;Neuroglian): uncertain
- pdfr-1 (Calcitonin receptor-like protein 1): WBPaper00031656
- pcrg-1 (Parkin coregulated gene protein homolog): WBPaper00049670 | enriched, WBPaper00061340; WBPaper00065841
- eat-4 (Major facilitator superfamily (MFS) profile domain-containing protein;putative vesicular glutamate transporter eat-4): WBPaper00003349; WBPaper00044482; WBPaper00060815 | enriched, WBPaper00065841
- atat-2 (Alpha-tubulin N-acetyltransferase 2): WBPaper00037771 | enriched, WBPaper00061340
- npr-2 (G-protein coupled receptors family 1 profile domain-containing protein): WBPaper00046166
- efhc-1 (DM10 domain-containing protein): WBPaper00049670; WBPaper00056339 | enriched, WBPaper00061340; WBPaper00065841
- sax-3 (Protein sax-3): WBPaper00002997; WBPaper00060815
- zfh-2 (Zinc Finger and Homeobox;Zinc finger homeobox protein 4;Zinc finger protein): WBPaper00060123 | enriched, WBPaper00061340
- srg-5 (Serpentine receptor class gamma-5): WBPaper00053510
- exc-7 (RRM domain-containing protein): WBPaper00058767
- tub-1 (Tubby protein homolog 1): WBPaper00025051 | uncertain, WBPaper00026699
- tbb-4 (Tubulin beta-4 chain): WBPaper00036195 | enriched, WBPaper00061340; WBPaper00065841
- mapk-15 (Mitogen-activated protein kinase 15): WBPaper00051560; WBPaper00053550 | enriched, WBPaper00061340; WBPaper00065841
- bbs-5 (BBSome complex member bbs-5): WBPaper00013451 | enriched, WBPaper00061340
- che-2 (WD_REPEATS_REGION domain-containing protein): WBPaper00003761 | enriched, WBPaper00061340
- dyla-1 (DYnein Light chain, Axonemal p28 type): WBPaper00039784 | enriched, WBPaper00061340; WBPaper00065841
- che-13 (Intraflagellar transport protein che-13): WBPaper00005786 | enriched, WBPaper00061340
- ocr-2 (Ion transport domain-containing protein): WBPaper00060815
- npr-1 (Neuropeptide receptor npr-1): WBPaper00005512
- dyrb-1 (Dynein light chain roadblock): WBPaper00039784
- spsb-1 (B30.2/SPRY domain-containing protein;SPRY domain-containing SOCS box protein 1;SPRY domain-containing SOCS box protein 4): uncertain, WBPaper00044287
- trp-4 (Ion transport domain-containing protein): WBPaper00060815
- nphp-2 (ANK_REP_REGION domain-containing protein): WBPaper00046152
- arl-13 (ADP-ribosylation factor-like protein 13B): WBPaper00024444 | enriched, WBPaper00061340
- dhc-3 (Dynein Heavy Chain): WBPaper00039784; WBPaper00060815 | enriched, WBPaper00061340; WBPaper00065841
- eat-20 (Abnormal pharyngeal pumping eat-20): WBPaper00003907
- egl-43 (Zinc finger protein egl-43): WBPaper00003422 | enriched, WBPaper00061340
- dylt-2 (Tctex1 domain-containing protein 2): WBPaper00025051 | enriched, WBPaper00061340
- arl-6 (ADP-ribosylation factor-like protein 6): WBPaper00024444
- unc-103 (Cyclic nucleotide-binding domain-containing protein;Potassium voltage-gated channel unc-103): WBPaper00027020
- osm-9 (Ion transport domain-containing protein): WBPaper00002930; WBPaper00029131; WBPaper00060815 | enriched, WBPaper00061340; WBPaper00065841
- klp-6 (Kinesin-like protein): WBPaper00060815 | enriched, WBPaper00061340
- lin-41 (Protein lin-41): WBPaper00061922
- osm-5 (Intraflagellar transport protein 88 homolog): WBPaper00004603 | enriched, WBPaper00061340; WBPaper00065841
- osm-6 (Intraflagellar transport protein 52 C-terminal domain-containing protein): WBPaper00002980 | enriched, WBPaper00061340
- sra-35 (Serpentine Receptor, class T): WBPaper00053510
- unc-5 (Netrin receptor unc-5): WBPaper00003924
- tba-9 (Tubulin alpha chain): WBPaper00036195
- ocr-4 (Ion transport domain-containing protein): WBPaper00005350; WBPaper00050233 | enriched, WBPaper00061340; WBPaper00065841
- oig-1 (Immunoglobulin domain-containing protein oig-1): uncertain
- flp-12 (FMRF-Like Peptide): WBPaper00060815
- sox-3 (Transcription factor sox-3): WBPaper00047042 | enriched, WBPaper00061340; WBPaper00065841

Genes expressed here: WBPaper00024994 | enriched, WBPaper00061340 (5):
C33A12.4, clc-6, jbts-14, nphp-1, nphp-4

Genes expressed here: WBPaper00060123 (16):
ceh-100 ceh-18 ceh-21 ceh-30 ceh-38 ceh-39 ceh-41 ceh-44 ceh-48 ceh-58 ceh-74 ceh-82 ceh-88 ceh-89 nsy-7 vab-3

Genes expressed here: enriched, WBPaper00061340; WBPaper00065841 (67):
- T05H4.3 (U2A'/phosphoprotein 32 family A C-terminal domain-containing protein)
- T15B7.15 (GRIP domain-containing protein)
- lgc-20 (Neurotransmitter-gated ion-channel ligand-binding domain-containing protein)
- cat-6 (Protein kinase domain-containing protein)
- dyf-18 (Protein kinase domain-containing protein)
- che-3 (Cytoplasmic dynein 2 heavy chain 1)
- glb-3 (Globin domain-containing protein)
- ttll-9 (putative tubulin polyglutamylase ttll-9)
- nssp-82 (Neuropeptide-Like Protein)
- F13E6.2 (Adenylate kinase isoenzyme 5)
- arrd-16 (Arrestin C-terminal-like domain-containing protein)
- R02E12.4 (Tektin)
- dyf-5 (Serine/threonine-protein kinase dyf-5)
- ccpp-6 (Cytosolic carboxypeptidase 6)
- osta-1 (Organic solute transporter alpha-like protein 1)
- glb-14 (Globin domain-containing protein)
- C45G9.14 (uncharacterized protein)
- ets-5 (ETS domain-containing protein;ETS domain-containing transcription factor ets-5)
- T05B9.2 (Apple domain-containing protein)
- dop-2 (Dopamine receptor 2)
- ZC581.3 (CPG4 domain-containing protein)
- T04C10.3 (Coiled-coil domain-containing protein 96)
- nssp-20 (Activin_recp domain-containing protein)
- F55D10.4 (G_PROTEIN_RECEP_F1_2 domain-containing protein)
- acr-20 (AcetylCholine Receptor)
- nssp-38 (DUF7773 domain-containing protein)
- ZC13.2 (uncharacterized protein)
- nlp-58 (Neuropeptide-Like Protein)
- K09E2.2 (Casc1_N domain-containing protein)
- gar-1 (G-protein coupled receptors family 1 profile domain-containing protein;putative muscarinic acetylcholine receptor gar-1)
- C11D2.3 (BLOC-1-related complex subunit 5)
- K10C2.2 (Gustatory receptor)
- ift-20 (Intraflagellar transport protein 20 homolog)
- gasr-8 (uncharacterized protein)
- F58H7.1 (Fibronectin type-III domain-containing protein)
- pnc-1 (nicotinamidase)
- znf-474 (C2HC/C3H-type domain-containing protein)
- flp-16 (GQTFVRF-amide)
- H40L08.3 (Kinetochore-associated protein 1;Non-specific serine/threonine protein kinase)
- W03G9.5 (Protein kinase domain-containing protein)
- clec-103 (C-type lectin domain-containing protein)
- jkk-1 (Dual specificity mitogen-activated protein kinase kinase jkk-1)
- C45G9.11 (uncharacterized protein)
- F07A11.1 (uncharacterized protein)
- Y102A11A.9 (HALZ domain-containing protein;Lebercilin domain-containing protein)
- R05G6.5 (Uroporphyrinogen-III synthase)
- K01B6.4 (Phage protein)
- F41C3.7 (Ovule protein;WD_REPEATS_REGION domain-containing protein)
- tmc-1 (Transmembrane channel-like protein 1)
- pnc-2 (nicotinamidase)
- ift-81 (Intraflagellar transport protein 81 homolog)
- bbs-9 (Protein pthb1 homolog)
- EGAP1.1 (uncharacterized protein)
- Y45G5AM.6 (Activin_recp domain-containing protein;Protein sleepless)
- W03G9.9 (uncharacterized protein)
- dhc-4 (Dynein heavy chain linker domain-containing protein)
- ten-1 (EGF-like domain-containing protein;Teneurin-1;Tox-GHH domain-containing protein)
- T05C3.2 (NACHT domain-containing protein)
- T05C12.11 (uncharacterized protein)
- Y15E3A.3 (RING-type E3 ubiquitin transferase)
- fkh-8 (Forkhead box protein pes-1)
- flp-21 (GLGPRPLRF-amide)
- F36F2.8 (EB domain-containing protein)
- F16C3.3 (TPX2 domain-containing protein)
- C45G9.2 (putative tRNA-dihydrouridine synthase-like protein C45G9.2)
- M70.3 (uncharacterized protein)
- mks-6 (C2 domain-containing protein)

Genes expressed here: enriched, WBPaper00061340 (205):
pdf-1, C27D6.1, gcy-33, F46G11.4, F18E9.1, F16C3.4, T14B4.8, C56G2.4, hum-2, C43H6.6, Y47D7A.15, calm-1, exp-2, F58D2.2, drp-1, twk-23, nlp-53, F01E11.3, wdr-60, glb-22, rfip-1, grd-12, H35B03.1, Y53F4B.16, C03A7.2,
zchc-1A, cle-1, F57B7.2, bug-1, ent-7, R07G3.8, F16C3.1, F30A10.11, C33A12.3, F58D2.5, F14H3.4, che-11, srb-13, coel-1, ccep-290, grl-21, ZC132.11, fbxb-69, T10B5.4, F45E1.1, unc-129, egl-21, K07C11.10, flp-5, B0416.3,
E04F6.6, bbs-8, F58B4.2, F11G11.4, mec-15, arl-3, klp-13, inpp-1, mgl-1, hpo-39, ttx-7, cfap-20, mkk-4, dyf-6, osm-12, ZK287.1, flp-3, mksr-1, mks-5, tmem-17, lgc-30, tmem-231, Y71F9AL.2, mec-12, DH11.5,
tsp-7, unc-83, egl-18, npr-29, daf-42, C09F5.1, tmem-218, ifa-4, F39H12.3, osm-1, spp-22, mks-3, tppp-1, K07A1.5, cal-7, D2085.7, grl-25, Y54G2A.26, C27A2.8, bbs-1, egl-1, tmem-138, trh-1, sel-10, acp-1,
rab-28, C06C3.3, dyf-13, xbx-4, xbx-1, unc-80, hsp-16.48, nssp-7, R10D12.10, C01G5.25, daf-10, tmem-107, dyf-1, sri-47, T02G5.3, K04F10.2, F41G4.7, Y57G11B.6, B0198.2, nssp-77, tbcb-1, C18D4.6, dhhc-11, R01H2.8, ifta-1,
madf-5, mks-1, ift-139, tent-5, Y17D7B.10, ifta-2, M110.8, F53G12.4, ZK867.2, E04F6.10, tctn-1, F49H12.3, mrp-2, F59B10.2, R07E5.17, ceph-41, nhr-183, lim-9, dyf-3, arcp-1, syd-1, mrps-14, mksr-2, cla-1, flp-14,
bbs-2, nssp-60, ZK938.3, H10D18.5, F48E3.9, hil-7, hsp-16.2, flp-24, K11H12.7, cccp-1, tpan-1, K07F5.17, mjl-1, sym-3, ZC443.2, F36F2.2, ZK813.5, cert-1, aqp-12, F59F3.6, hsp-16.41, cerk-1, mks-2, arrd-6, unc-46,
C31H5.5, clip-1, daf-19, K08F8.7, cls-1, F59G1.4, sqt-2, marc-3, T19D12.6, nhr-236, fmil-1, F16C3.2, lron-3, F13D12.8, tbca-1, R09H10.1, unc-25, F49E12.8, srx-117, talp-3, R10E12.2, bbs-4, nlp-71, flp-27, hsp-90,
ift-74, glb-1, C56E10.3, nlp-51, seb-3

Genes expressed here: enriched, WBPaper00065841 (120):
- F56A11.4 (G-protein coupled receptors family 1 profile domain-containing protein)
- nhr-186 (Nuclear Hormone Receptor family)
- flp-15 (FMRF-Like Peptide)
- nlp-79 (Neuropeptide-Like Protein)
- srh-38 (G_PROTEIN_RECEP_F1_2 domain-containing protein;Serpentine Receptor, class H)
- nssp-79 (DUF5354 domain-containing protein)
- F32D8.3 (TIL domain-containing protein)
- mlt-3 (SAM domain-containing protein)
- Y11D7A.8 (CHK kinase-like domain-containing protein)
- rga-6 (Rho-GAP domain-containing protein)
- F02C12.1 (ZZ-type domain-containing protein)
- sprr-1 (G-protein coupled receptors family 1 profile domain-containing protein)
- igcm-1 (B-cell receptor CD22-like)
- mca-2 (Calcium-transporting ATPase)
- srj-51 (pseudo)
- gar-3 (Muscarinic acetylcholine receptor gar-3)
- ptrg-1 (Tyrosine-protein phosphatase 4)
- F35C8.9 (pseudo)
- lgc-9 (Neurotransmitter-gated ion-channel ligand binding domain protein)
- egl-23 (Potassium channel domain-containing protein)
- C54D10.5 (G-protein coupled receptors family 1 profile domain-containing protein)
- cest-5.1 (Carboxylesterase type B domain-containing protein)
- Y6B3B.9 (C2H2-type domain-containing protein;TRAM domain-containing protein)
- C18A11.3 (DUF4309 domain-containing protein)
- C46H3.2 (Caskin-2;SAM domain-containing protein)
- C50D2.6 (CPG4 domain-containing protein)
- R11G1.1 (EGF-like domain-containing protein)
- che-10 (Rootletin)
- srsx-7 (G_PROTEIN_RECEP_F1_2 domain-containing protein)
- gar-2 (G-protein coupled receptors family 1 profile domain-containing protein;Muscarinic acetylcholine receptor gar-2)
- F08A8.5 (Galactoside 2-alpha-L-fucosyltransferase)
- K09E4.4 (Alpha-N-acetylglucosaminidase)
- ztf-30 (Zinc finger transcription factor family protein 30)
- nlp-66 (Neuropeptide-Like Protein)
- tmie-1 (Transmembrane inner ear)
- F02C12.2 (DeHydrogenases, Short chain)
- atic-1 (Bifunctional purine biosynthesis protein ATIC;Phosphoribosylaminoimidazolecarboxamide formyltransferase)
- amt-2 (Putative ammonium transporter 2)
- tkr-2 (G-protein coupled receptors family 1 profile domain-containing protein)
- F46G11.10 (ncRNA)
- F36G3.3 (LITAF domain-containing protein)
- del-3 (DEgenerin Like)
- ckr-1 (G-protein coupled receptors family 1 profile domain-containing protein)
- lips-1 (Lipase)
- fbxa-196 (F-box domain-containing protein)
- amt-3 (Putative ammonium transporter 3)
- sto-2 (Stomatin-2)
- AH9.4 (putative G-protein coupled receptor AH9.4)
- Y67D8C.9 (Aminopeptidase)
- npr-24 (G-protein coupled receptors family 1 profile domain-containing protein)
- nhx-4 (Sodium/hydrogen exchanger)
- thn-1 (Pathogenesis-related protein 5-like)
- K09E2.1 (VWFA domain-containing protein)
- Y37E11AL.1 (G-protein coupled receptors family 1 profile domain-containing protein)
- cal-8 (EF-hand domain-containing protein)
- npr-3 (Neuropeptide receptor 3)
- lgc-57 (Glycine receptor subunit beta-type 4)
- twk-4 (Potassium channel domain-containing protein)
- flp-18 (SVPGVLRF-amide 3)
- pbo-5 (Proton-gated ion channel subunit pbo-5)
- F35H12.6 (Movement protein)
- ptp-8 (TYR_PHOSPHATASE_2 domain-containing protein)
- K03H6.5 (G-protein coupled receptors family 1 profile domain-containing protein)
- C36E8.4 (SH3 domain-containing protein)
- K07C11.14 (ncRNA)
- npr-34 (G-protein coupled receptors family 1 profile domain-containing protein)
- unc-8 (Degenerin unc-8)
- sdz-26 (SKN-1 Dependent Zygotic transcript)
- npr-30 (G-protein coupled receptors family 1 profile domain-containing protein)
- R10H10.4 (DUF3149 domain-containing protein)
- lgc-38 (Gamma-aminobutyric acid receptor subunit beta)
- srsx-6 (G-protein coupled receptors family 1 profile domain-containing protein)
- clc-7 (Clc-like protein)
- nekl-4 (Serine/threonine-protein kinase D1044.8)
- Y40C5A.4 (G-protein coupled receptors family 1 profile domain-containing protein;GP-PDE domain-containing protein)
- med-2 (GATA-type domain-containing protein)
- thn-2 (Pathogenesis-related protein 5-like)
- dgk-5 (Diacylglycerol kinase;Putative diacylglycerol kinase K06A1.6)
- T21B4.15 (Ovule protein)
- irld-2 (Receptor L-domain domain-containing protein)
- twnk-1 (SF4 helicase domain-containing protein)
- nssp-50 (uncharacterized protein)
- srbc-40 (Serpentine Receptor, class BC (Class B-like))
- F08F1.3 (uncharacterized protein)
- nprt-1 (Nicotinate phosphoribosyltransferase)
- lgc-40 (Ligand-Gated ion Channel)
- T08G11.3 (uncharacterized protein)
- H35N09.1 (Activin_recp domain-containing protein)
- thn-3 (pseudo)
- cdkl-1 (Cyclin-dependent kinase-like 1;cyclin-dependent kinase)
- cah-6 (Carbonic anhydrase)
- syd-9 (Zinc finger protein syd-9)
- C13G3.1 (ELYS)
- Y64G10A.7 (Multiple epidermal growth factor-like domains protein 6)
- thn-8 (pseudo)
- nlp-8 (SFDRMGGTEFGLM)
- npr-14 (G-protein coupled receptors family 1 profile domain-containing protein)
- col-79 (Putative cuticle collagen 79)
- K01B6.3 (uncharacterized protein)
- C37A5.11 (Very-long-chain 3-oxoacyl-CoA synthase)
- tsp-15 (Tetraspanin-15)
- sym-2 (RNA-binding protein sym-2;RRM domain-containing protein)
- fbxb-72 (F-box domain-containing protein)
- rha-1 (ATP-dependent RNA helicase A;RNA helicase)
- cpd-2 (Peptidase M14 domain-containing protein)
- frpr-15 (G-protein coupled receptors family 1 profile domain-containing protein)
- deg-1 (Degenerin deg-1)
- dyf-11 (TRAF3-interacting protein 1)
- ncx-2 (Calx-beta domain-containing protein;Sodium/calcium exchanger membrane region domain-containing protein)
- K06H7.1 (uncharacterized protein)
- F15G9.2 (uncharacterized protein)
- kcc-2 (K+/Cl-Cotransporter)
- R04A9.1 (Late nodulin)
- lag-2 (Protein lag-2)
- T05F1.7 (Coiled-coil domain-containing protein 13)
- Y97E10AL.1 (Protein stum homolog)
- mec-9 (Kunitz/Bovine pancreatic trypsin inhibitor domain protein)
- aqp-6 (Aquaporin)
- C03B1.6 (uncharacterized protein)
- nmur-1 (G-protein coupled receptors family 1 profile domain-containing protein)

Structure: OLQVL
Quadrant outer labial neuron
Identifier: WBbt:0004437
Parent terms: is a head neuron; is a OLQ; part of anterior ganglion (post); part of OL quadrant ventral left sensillum
